ASRGL1
Homo sapiens, miEAA, NPInter mature

microRNAs (7):
hsa-miR-759 hsa-miR-125a-3p hsa-miR-885-3p hsa-miR-3131 hsa-miR-34c-3p hsa-miR-337-3p hsa-miR-611
